Organism: Homo sapiens
Source: ChEA3 tissue library, upper GI
Content: genes co-expressed with the factor in samples of this tissue

Co-expressed genes (300):
RP11-44F14.1 ZNF774 PSMG4 MOGAT3 AC090154.1 CUBN ITGA11 DET1 NRAP APOBEC3G SCIMP TAF8 TMEM236 LYRM7 GADL1 CCDC163 ARHGAP28 BAZ2B FER1L5 PIGBOS1 MACROD2 ALG14 TPTE2P2 KRT26 BCORP1
RP11-96L14.7 RP4-604A21.1 ZNF117 CATSPERG RP11-667F9.1 RP11-560I19.2 NPFFR2 COLEC12 HTN1 AC108059.1 UBTFL11 TMEM116 ZNF493 RBM43 IGHV3-73 ALDH1L1 ABCC6 AP1B1P1 ZNF665 KIF6 HAUS3 HAGH ZBTB25 SLC38A5 TOGARAM2
RFPL3S ZNF557 AC093107.7 RP1-223H12.5 GJD4 ZNF382 GALNT8 RP11-459A10.1 TNFRSF9 ACOT11 AC008686.1 ZSCAN30 RP11-249L12.1 RPL26P30 NUDT7 ADGRG4 APELA NAA11 TPTE2P3 ABCA9 CLDN11 MPV17L CEACAMP3 USP49 CTD-2014B16.2
LIPE SYT12 OR4K11P OPN5 RPL17P19 AC005154.7 AGMAT HELB OLA1P3 RP11-615I16.1 ZNF19 KIAA0825 RP11-119H12.1 H3-3B ADCY10P1 CYB5R5 SOX6 AP006285.1 AP006285.2 AKR7L SLC35G6 SEC22A RPL23AP8 BTBD10P2 RHCE
LILRB1 SGK3 ZNF738 FOXL2NB ORAI1 ZSCAN23 AC129778.2 RP11-386I23.1 ADAMTSL1 GEMIN6 PRORY ZNF264 ZNF765 GSTO2 MCF2 SYT15 CICP27 RP11-408E1.1 FBXO17 ZFX ITK AMOT NLRC3 SOX5 SUOX
FAM153CP GALC DRAXIN MYPN SPINK9 TLNRD1 ASB3 RP11-234N17.1 KAAG1 RP11-484L7.2 SRA1 NCKAP1L DUSP19 PACRG AP000705.8 IL12RB1 QPRT BNIP3P33 ELN TMEM192 ZBTB8A RP11-43F13.1 ABRAXAS1 ACTMAP VIM
C10orf53 RP3-476K8.4 TOMM20L DAND5 ZNF225 XK PPP1R36 NBPF15 PRICKLE1 EPC1 FTH1P8 HSD17B7 CNOT10 SETP2 XKR9 NHSL1 SLC35A5 TCAF2 LILRA2 TMC7 RP11-206L10.8 NPM1P36 CYP4F8 C2orf92 MCOLN3
MOCS1 ARHGAP24 RP11-313M3.1 RPL7P11 PLD3 OSR2 RYR3 CERS5 SLC24A4 PAX5 IGSF6 GOLGA8O NUGGC OR7E121P HTR1E MYO15A GLT8D1 GIT2 IYD SLC12A1 MCF2L2 ACSL6 TDH XAF1 ZNF583
AC012314.1 AC012314.2 AC012314.3 AC012314.4 AC012314.5 AC012314.6 ZNF445 THAP6 CYSLTR1 RP1-130L23.1 RP11-307A17.2 OPRD1 CDKL5 FLT3LG ZNF706 ARMCX3 OR7E129P CH17-258A22.4 DGUOK CABCOCO1 PPP1R2B WTIP AKR1C4 C4BPA ZNG1C
RPS6KA5 NEK5 FAM47E CEP170 FAM227A SLFN12L GCA GALNT9 RPS2P1 TIGD1 FRMD4B ZNF814 NEUROD2 RP1-181J22.1 HAUS8 PDE7B QPCTL ZNF699 ZNF891 TMEM209 TVP23A NIFKP1 CAMK2D ONECUT1 MATN2
RP11-959F10.5 L3MBTL1 FAM217B SUZ12P1 SHC1P2 RPS20P14 SUGT1P1 MOCS2 RPS10 SSX2 PCDHB16 DENND6A SLC16A10 VENTX ZNF883 ANKRD44 CLEC17A CPQ ZNF280D STXBP6 ARMCX1 RP1-217P22.2 SLC30A4 CHST12 RSKR
KCNT2 MYO1H FSAF1 BMP5 PLEKHD1 SRD5A3 KIT AP000662.9 LRRC32 RP11-7F18.1 TPTEP1 STOML2 ARMCX4 PAPLN MTND1P22 METTL21A LRRC37B FBXW10 ANKRD36BP2 AP000857.2 GPX1 PPP1R42 RP11-568K15.1 PCDHA4 RP3-477M7.5

Transcription factor: ZNF470 (zinc finger protein 470)
